Organism: Homo sapiens
Source: Enrichr library lncHUB lncRNA Co-Expression
Set type: genes whose expression correlates most with the named gene across public RNA-seq samples
Resource: https://amp.pharm.mssm.edu/lnchub/

Genes (100):
COL7A1 PANX1 CDCA4 KRT16 PERP PLEK2 CDH3 RIN1 SACK1B SOX15 IVL FOSL1 KRT17 MAPK6 NECTIN1 SERPINB5 SACK1A LAD1 KRT3 GNA15 EFNB1 BMAL2 ADORA2B IL20RB CRYBG2
MICALL1 SPRR1B DUSP7 RPS6KA4 AHNAK2 GSDMC RHOD SLC2A1 GJB5 ANXA8L1 SH2D5 PTHLH TMEM40 FABP5 HES2 ULBP2 IFFO2 GJB2 DSC2 SLC10A6 THSD1 FAT2 GPR68 FSCN1 CENPP
LAMB3 MEAK7 KLC3 SACK1G PKP3 SNAI2 IL36G BNC1 NIPAL4 TM4SF19-DYNLT2B DSP KRT6A HTR7 TMEM154 KRT5 CYP27C1 CLCA2 CERS3 GPR87 KRT75 COL17A1 PGLYRP3 GJB3 ADGRF4 TENM2
LYPD3 SACK1C IPPK TUBB6 SFN BICD2 GJB6 DSG3 C10orf55 TUBA4A KRT6C RAET1L S100A16 KRT6B KRT14 PTGFRN KRT76 DENND2C S100A2 DSC3 PKP1 ITGA6 TRIM29 TM4SF19 KCTD11

Gene list: LINC01605
